Organism: Drosophila melanogaster
Source: Alliance of Genome Resources curated wild-type expression

Genes expressed here (1):
- vg (vestigial): (embryonic stage 16, immunohistochemistry) PMID:18987343; (embryonic stage 13, immunohistochemistry) PMID:18987343; 2 more

Further genes annotated to more specific terms (5):
caps, Ip6k, mtSSB, NetA, NetB

Structure: muscle cell of dorsal acute muscle 2
Any muscle cell (FBbt:00005074) that is part of some dorsal acute muscle 2 (FBbt:00059131).
Identifier: FBbt:00110222
Synonyms: DA2 muscle cell
Parent terms: is a dorsal acute muscle cell; is a larval internal muscle cell; part of dorsal acute muscle 2
Child terms with annotated genes: muscle cell of A1-7 dorsal acute muscle 2 (5)
